microRNA set: CCUUCAU
Species: Homo sapiens
Database: miEAA, miRBase Seed family mature

microRNAs (1):
hsa-miR-205-5p
